Organism: Homo sapiens
Source: miEAA, NPInter mature

microRNAs (4):
- hsa-miR-491-3p
- hsa-miR-7-2-3p
- hsa-miR-299-3p
- hsa-miR-744-3p

microRNA set: GTF3C2
